Organism: Homo sapiens
Source: miEAA, miRWalk GO mature

microRNAs (1):
hsa-miR-335-5p

microRNA set: GO0016934 extracellular glycine gated chloride channel activity
